Organism: Homo sapiens
Source: miEAA, miRWalk Diseases mature

microRNAs (3):
- hsa-miR-107
- hsa-miR-124-3p
- hsa-miR-9-5p

microRNA set: Brain Injuries
